GO term: cell competition in a multicellular organism
Species: Macaca mulatta
Database: Gene Ontology annotations
Description: Competitive interactions within multicellular organisms between cell populations that differ in growth rates, leading to the elimination of the slowest-growing cells.
Identifier: GO:0035212
Parent terms: is a cellular process; is a regulation of growth; part of multicellular organism development
Aspect: biological process
Evidence codes: IEA electronic annotation

Genes annotated directly (1):
- DCAF1 (DDB1 and CUL4 associated factor 1): involved in, IEA
